ZNF100 (zinc finger protein 100)
Homo sapiens, ChEA3 tissue library, pancreas

Content: genes co-expressed with the factor in samples of this tissue

Co-expressed genes (300):
ZNF93, ZNF254, ZNF876P, RP11-255H23.2, ZNF107, HMGB3P14, IL5RA, OFD1P17, RP11-114M5.1, ZNF98, RP11-345I18.4, EIF2S2P5, ZNF652, AKAP17BP, SPATA6, USP44, ZNF578, BNIP3P8, NAP1L1P2, TMPRSS11B, KIAA0825, GPLD1, ZNF680P1, ARIH1, RP11-362F19.2,
ZNF849P, RP11-359H18.2, GAN, CTD-2561J22.2, MTND5P29, ZNF736P1Y, ZNF519P3, DCUN1D3, CDR1, RP11-608O8.2, ZNF733P, SHCBP1L, CTD-2538A21.1, RP11-561N12.2, AC078899.3, ANKRD45, RP6-22P16.1, FZD3, MTRNR2L4, RPL5P14, STAR, HNRNPA1P23, ENO4, ZNF285, ST13P3,
RP11-631M6.3, TSPYL1, ATP8A2P2, RP5-994D16.11, DPPA4, INTS6, RP11-613H2.2, CCNL2P1, RP11-503N18.5, AC073055.2, RP11-347H15.2, RHOXF2B, AC004938.5, ZNF723, DDX6P2, SHLD2P2, WIF1, RP11-160A9.3, MTND2P40, KLLN, ZNF99, RAD51AP1P1, PPIL6, ZNF492, GDPGP1,
CMB9-14B22.1, SPMIP2, FUCA1P1, MTND5P21, MYADML, ZNF268, TMEM239, UBTFL11, CNDP1, ST13P5, ZNF92P2, RP11-163G10.2, RP11-340I6.5, RPL7AP10, RP4-791C19.1, SNX27, CNR2, RP11-354K4.1, RP3-341D10.1, SENP2, MS4A10, ZNF729, NPM1P14, AICDA, LYPD4,
TPT1P11, RP11-39C10.1, TUBB4BP7, TNIP3, SERAC1, RPL7P10, AC083899.1, GTF2IRD2P1, SALL3, OR1AB1P, NDUFB4P2, FAM76A, HSP90AB7P, HNRNPA1P28, ERHP1, RP4-673D20.6, ALG14, KIAA1210, GPATCH2, MARVELD2, ABC7-42418200C9.1, PPIAL4G, BCDIN3D, UBE2NL, MYO3B,
ERBB4, UBTFL9, RNASEH2B, OR2H2, TPM4P1, PGBD4, NIFKP4, ZNF66, AC090453.1, RP1-34L19.1, BTBD7P1, AC010733.5, ZNF72BP, GRM3, DASS-23B5.1, ANKUB1, SDHCP4, GSTA9P, MIR9-1HG, ZNF257, ST13P4, RHD, RP11-474L11.5, ZNF284, RP11-104C4.6,
CD3G, MARK2P8, RP11-531F16.3, CRB1, TTC39C, AC017078.1, CDKL1, MTND1P14, EYA1, RP1-296G17.3, CTAGE12P, RP11-792A8.3, KB-1980E6.2, RP11-420K14.1, AC074141.3, OTUD4P1, AC073264.10, RPL22P18, ZNF92, TERB1, RPS2P45, ZNF726, CCDC148, RPL7P36, GCM1,
RPS3AP5, CTD-3233P19.8, NDUFAF4P2, RP11-43P5.1, BAG4, RPL21P135, CCNDBP1, DNAJB5P1, TBR1, PDGFA, OPRK1, LMO3, SYCP3, FAM110D, ERVFRD-1, AC008686.1, RP11-473P24.2, SCRG1, RP11-532L16.1, OR8B7P, RP11-383G6.4, LGI1, TUBBP10, AC063976.7, ZNF727,
YWHAZP3, PCNX2, CCT8P1, CSF2RA, RP11-113I24.1, RP5-928E24.4, ZNF730, EFR3B, H2BC26, GPR85, FGF8, RP11-93O17.2, RP11-694O4.1, CTD-2062F14.2, PRKN, EMX2, ZNF737, DR1, HTATSF1P1, RPS3AP46, RPGRIP1, HMGN1P14, SLC25A48, CELF5, CD47,
TMEM14EP, MDGA2, MS4A2, SCUBE1, AC004386.4, ADRB1, ST13P18, HNRNPA1P26, MYOG, TUBBP2, RP11-548N1.1, SLC35G3, AC010886.2, MTHFD2P1, RP13-383K5.4, AC025263.3, RPL23AP19, CFAP53, SULT1A1, SRMP2, OR7E148P, AC091493.1, RP11-628J14.1, FFAR2, BRD7P1,
RP11-638L3.4, RP11-119F7.3, TCP11L1, GBP1P1, RP11-451G4.2, CYCSP35, MSX1, OR8B5P, HRC, SUZ12P1, PPM1N, RP11-159K7.1, CTD-2299E8.1, CT55, LILRA5, VN1R8P, RP11-329N22.2, PRAMEF17, RP11-480O10.2, OR7E55P, RP11-350G24.2, CDY7P, RP11-266E8.2, KRTAP5-4, RPL7AP69,
PABPC1P1, GNAQP1, RP3-455H14.1, RP5-964H19.2, LARP1BP1, SEC63P2, PPP1R12BP1, RPL6P21, SDAD1P2, MAEL, HNRNPA1P6, UBE2HP1, CDC42SE1, HS3ST3B1, RP11-883G10.1, RP11-66N5.2, ZNF736P11Y, RP11-494M8.1, RP11-1217F2.22, RP11-472B18.1, MTATP8P2, RP11-307L3.2, CIBAR1P1, RP11-534I8.1, AK6P2
